microRNA set: TEX30
Species: Homo sapiens
Database: miEAA, NPInter mature

microRNAs (13):
hsa-miR-216a-3p, hsa-miR-143-3p, hsa-miR-338-3p, hsa-miR-424-5p, hsa-miR-4770, hsa-miR-206, hsa-miR-495-3p, hsa-miR-5688, hsa-miR-613, hsa-miR-1-3p, hsa-miR-497-3p, hsa-miR-15b-5p, hsa-miR-6088
